microRNA set: GCCUGCC
Species: Homo sapiens
Database: miEAA, miRBase Seed family mature

microRNAs (1):
- hsa-miR-4763-5p
